Relations of Homo sapiens RGS20 in curated interaction databases, through Pathway Commons

RGS20 interacts with AARSD1 (IntAct/BioGRID) [PMID 28514442, 33961781]; ABHD17A (IntAct/BioGRID) [PMID 21516116]; ABL1 (IntAct) [PMID 17474147]; ADRB2 (BioGRID) [PMID 24561123]; ALPP (IntAct/BioGRID) [PMID 32296183]; AQP1 (IntAct/BioGRID) [PMID 25416956]; ATP6V0A1 (IntAct/BioGRID) [PMID 28514442]; BOLA1 (IntAct/BioGRID) [PMID 17353931, 28514442, 33961781]; CATSPER1 (IntAct/BioGRID) [PMID 21516116, 25416956, 32296183]; CIAO3 (IntAct/BioGRID) [PMID 28514442]; CIAPIN1 (IntAct/BioGRID) [PMID 28514442, 33961781]; COL8A1 (IntAct/BioGRID) [PMID 31515488, 32296183]; CRCT1 (IntAct/BioGRID) [PMID 25416956, 32296183]; CREB5 (IntAct/BioGRID) [PMID 25416956, 32296183]; CRK (IntAct) [PMID 17474147]; CRY1 (IntAct/BioGRID) [PMID 28514442, 33961781]; CTU2 (IntAct/BioGRID) [PMID 28514442]; CUL2 (IntAct/BioGRID) [PMID 28514442]; DCAF10 (IntAct/BioGRID) [PMID 28514442]; DPH1 (IntAct/BioGRID) [PMID 28514442, 33961781]; DPH2 (IntAct/BioGRID) [PMID 28514442, 33961781]; DPP3 (BioGRID) [PMID 33961781]; EFR3A (IntAct/BioGRID) [PMID 28514442]; EFR3B (IntAct/BioGRID) [PMID 28514442]; FAF2 (IntAct/BioGRID) [PMID 17353931].
RGS20 interacts with FASLG (IntAct/BioGRID) [PMID 25416956, 32296183]; GFER (IntAct/BioGRID) [PMID 28514442]; GLRX3 (IntAct/BioGRID) [PMID 17353931, 25416956, 28514442, 29892012, 33961781]; GNAI1 (BioGRID/HPRD) [PMID 12379657, 15488169]; GNAI2 (IntAct/BioGRID) [PMID 25416956]; GNAI3 (HPRD) [PMID 12379657]; GNAO1 (BioGRID) [PMID 18407463]; GNAZ (BioGRID/HPRD) [PMID 9748279, 12379657, 12414994]; HID1 (BioGRID) [PMID 33961781]; HINT1 (BioGRID) [PMID 17126529]; HOXA1 (IntAct/BioGRID) [PMID 25416956, 31515488]; HRG (IntAct/BioGRID) [PMID 32296183, 33961781]; HSPD1 (IntAct/BioGRID) [PMID 25416956]; HYCC1 (IntAct/BioGRID) [PMID 28514442, 33961781]; IFT43 (BioGRID) [PMID 33961781]; INS (IntAct/BioGRID) [PMID 25416956]; IREB2 (BioGRID) [PMID 33961781]; JUN (BioGRID) [PMID 33961781]; KIF1A (IntAct/BioGRID) [PMID 24722188]; KIF3A (IntAct/BioGRID) [PMID 28514442, 33961781]; KIF3B (IntAct/BioGRID) [PMID 28514442, 33961781]; KLHL38 (IntAct/BioGRID) [PMID 25416956]; KRTAP4-2 (IntAct/BioGRID) [PMID 25416956, 32296183]; KRTAP5-11 (IntAct/BioGRID) [PMID 32296183]; KRTAP5-6 (IntAct/BioGRID) [PMID 25416956, 32296183].
RGS20 interacts with KRTAP5-9 (IntAct/BioGRID) [PMID 25416956, 32296183]; KRTAP9-3 (IntAct/BioGRID) [PMID 32296183]; KRTAP9-8 (IntAct/BioGRID) [PMID 32296183]; LCE1A (IntAct/BioGRID) [PMID 32296183]; LCE1B (IntAct/BioGRID) [PMID 25416956, 29892012, 31515488, 32296183]; LCE1F (IntAct/BioGRID) [PMID 32296183]; LCE2A (IntAct/BioGRID) [PMID 25416956]; LCE2B (IntAct/BioGRID) [PMID 32296183]; LCE2C (IntAct/BioGRID) [PMID 32296183]; LCE2D (IntAct/BioGRID) [PMID 25416956]; LCE3A (IntAct/BioGRID) [PMID 32296183]; LCE3C (IntAct/BioGRID) [PMID 32296183]; LCE3D (IntAct/BioGRID) [PMID 32296183]; LCE3E (IntAct/BioGRID) [PMID 25416956, 32296183]; LCE4A (IntAct/BioGRID) [PMID 25416956, 32296183]; LCE5A (IntAct/BioGRID) [PMID 32296183]; LNX1 (IntAct/BioGRID) [PMID 32296183]; MAPKBP1 (IntAct/BioGRID) [PMID 25416956]; MIOS (IntAct/BioGRID) [PMID 28514442, 33961781]; MLF2 (IntAct/BioGRID) [PMID 17353931]; MOCOS (IntAct/BioGRID) [PMID 28514442, 33961781]; MRE11 (IntAct/BioGRID) [PMID 28514442, 33961781]; MTNR1A (IntAct) [PMID 20859254]; MTNR1B (IntAct) [PMID 20859254]; NARF (IntAct/BioGRID) [PMID 28514442, 33961781].
RGS20 interacts with NBN (IntAct/BioGRID) [PMID 28514442]; NECTIN2 (IntAct/BioGRID) [PMID 32296183]; NECTIN3 (IntAct/BioGRID) [PMID 25416956]; NEK8 (IntAct/BioGRID) [PMID 32296183]; NIF3L1 (IntAct) [PMID 31515488]; NLN (IntAct/BioGRID) [PMID 28514442, 33961781]; NSF (IntAct/BioGRID) [PMID 17353931]; NUFIP2 (IntAct/BioGRID) [PMID 32296183]; OSTM1 (BioGRID/HPRD) [PMID 12826607]; OTX1 (IntAct/BioGRID) [PMID 21516116, 25416956, 31515488, 32296183]; PGP (IntAct/BioGRID) [PMID 28514442]; PI4KA (IntAct/BioGRID) [PMID 28514442]; PLK1 (IntAct/BioGRID) [PMID 28514442, 33961781]; PMVK (IntAct/BioGRID) [PMID 17353931]; PRIM2 (IntAct/BioGRID) [PMID 28514442, 33961781]; PTGER3 (IntAct/BioGRID) [PMID 25416956, 31515488]; PTGES3L-AARSD1 (IntAct/BioGRID) [PMID 28514442, 33961781]; PTPMT1 (IntAct/BioGRID) [PMID 21516116, 25416956, 32296183]; RAD50 (IntAct/BioGRID) [PMID 28514442, 33961781]; RANBP3 (BioGRID) [PMID 32296183]; RGS19 (IntAct/BioGRID) [PMID 28514442, 33961781]; RPS27A (BioGRID) [PMID 33961781]; RUVBL2 (IntAct/BioGRID) [PMID 17353931]; SELENOO (IntAct/BioGRID) [PMID 28514442, 33961781]; SET (IntAct/BioGRID) [PMID 17353931].
RGS20 interacts with SLC39A7 (IntAct/BioGRID) [PMID 17353931]; SPTLC1 (IntAct/BioGRID) [PMID 17353931]; STMN2 (BioGRID/HPRD) [PMID 11882662]; TARBP1 (IntAct/BioGRID) [PMID 28514442]; TBC1D16 (BioGRID) [PMID 25416956]; TRMT112 (IntAct/BioGRID) [PMID 17353931]; TRMT1L (IntAct/BioGRID) [PMID 28514442]; TTC7B (IntAct/BioGRID) [PMID 28514442, 33961781]; TXLNA (IntAct/BioGRID) [PMID 17353931, 28514442, 33961781]; TXLNG (IntAct/BioGRID) [PMID 28514442, 33961781]; TYW1 (IntAct/BioGRID) [PMID 28514442, 33961781]; UBA52 (BioGRID) [PMID 33961781]; UBB (BioGRID) [PMID 33961781]; UBC (BioGRID) [PMID 33961781]; VASN (IntAct/BioGRID) [PMID 32296183]; ZNF444 (IntAct/BioGRID) [PMID 28514442]; ZNF664 (IntAct/BioGRID) [PMID 28514442]; ZNF696 (IntAct/BioGRID) [PMID 28514442]; ZYG11B (IntAct/BioGRID) [PMID 28514442, 33961781].
RGS20 is in a complex with GNAI1 (CORUM) [PMID 14762218, 20859254]; MTNR1A (CORUM) [PMID 20859254]; MTNR1B (CORUM) [PMID 20859254].